TLE2 (Homo sapiens): relations recorded in curated interaction databases

TLE2 interacts with ACAA2 (BioGRID) [PMID 37689310]; AIP (BioGRID) [PMID 37689310]; ANKFY1 (BioGRID) [PMID 37689310]; ANKRD40 (BioGRID) [PMID 37689310]; ANKRD50 (BioGRID) [PMID 33961781]; ATP5F1A (BioGRID) [PMID 37689310]; BAG2 (BioGRID) [PMID 33961781]; BAG5 (BioGRID) [PMID 33961781]; BARHL1 (IntAct/BioGRID) [PMID 20211142]; CAVIN1 (BioGRID) [PMID 37689310]; CCDC22 (BioGRID) [PMID 37689310]; CCT2 (IntAct/BioGRID) [PMID 24981860, 33961781, 37689310]; CCT3 (IntAct/BioGRID) [PMID 24981860, 33961781, 37689310]; CCT4 (IntAct/BioGRID) [PMID 24981860, 33961781, 37689310]; CCT5 (BioGRID) [PMID 33961781]; CCT6A (IntAct/BioGRID) [PMID 24981860, 33961781, 37689310]; CCT6B (BioGRID) [PMID 33961781]; CCT7 (IntAct/BioGRID) [PMID 24981860, 33961781, 37689310]; CCT8 (IntAct/BioGRID) [PMID 24981860, 33961781]; CEP55 (BioGRID) [PMID 37689310]; CEP85 (BioGRID) [PMID 37689310]; CHD6 (BioGRID) [PMID 37689310]; CLOCK (BioGRID) [PMID 37689310]; CLTC (BioGRID) [PMID 37689310]; COP1 (HPRD) [PMID 17041588].
TLE2 interacts with CUL4A (BioGRID/HPRD) [PMID 17041588]; CUL4B (IntAct/BioGRID/HPRD) [PMID 17041588]; DARS1 (BioGRID) [PMID 37689310]; DCAF4 (BioGRID) [PMID 30945288]; DCAF6 (BioGRID) [PMID 37689310]; DDB1 (IntAct) [PMID 17041588]; DDX17 (BioGRID) [PMID 37689310]; DDX18 (BioGRID) [PMID 37689310]; DNAJA1 (BioGRID) [PMID 37689310]; DNAJA2 (BioGRID) [PMID 37689310]; DNAJB4 (BioGRID) [PMID 33961781]; DNAJC7 (BioGRID) [PMID 37689310]; DSC1 (BioGRID) [PMID 37689310]; DTL (HPRD) [PMID 17041588]; DVL1 (BioGRID) [PMID 37689310]; EED (HPRD) [PMID 17041588]; EMX2 (IntAct/BioGRID) [PMID 20211142]; EN1 (BioGRID) [PMID 33961781]; FAM193A (BioGRID) [PMID 37689310]; FBL (BioGRID) [PMID 37689310]; FLNA (BioGRID) [PMID 37689310]; FN1 (BioGRID) [PMID 37689310]; FOXA3 (IntAct/BioGRID) [PMID 20211142]; GANAB (BioGRID) [PMID 37689310]; GCC2 (BioGRID) [PMID 37689310].
TLE2 interacts with GNL3 (BioGRID) [PMID 37689310]; H1-2 (BioGRID) [PMID 37689310]; H3-3A (HPRD) [PMID 9334241]; H3-3B (HPRD) [PMID 9334241]; HELZ (BioGRID) [PMID 37689310]; HES1 (BioGRID) [PMID 9874198]; HLX (IntAct/BioGRID) [PMID 28514442, 33961781]; HMGB1 (HPRD) [PMID 11748221]; HSP90B1 (BioGRID) [PMID 37689310]; HSPA1A (BioGRID) [PMID 33961781, 37689310]; HSPA1B (BioGRID) [PMID 33961781, 37689310]; HSPA2 (BioGRID) [PMID 33961781]; HSPA7 (BioGRID) [PMID 33961781, 37689310]; HSPA8 (BioGRID) [PMID 33961781]; HSPD1 (BioGRID) [PMID 37689310]; IARS1 (BioGRID) [PMID 37689310]; KEAP1 (BioGRID) [PMID 37689310]; KIF15 (BioGRID) [PMID 37689310]; LEF1 (BioGRID) [PMID 15768032]; MAD2L2 (BioGRID) [PMID 37689310]; MARS1 (BioGRID) [PMID 37689310]; MCM7 (BioGRID) [PMID 37689310]; MFAP4 (BioGRID) [PMID 33961781]; MSX1 (IntAct/BioGRID) [PMID 20211142]; MSX2 (IntAct/BioGRID) [PMID 20211142].
TLE2 interacts with MVP (BioGRID) [PMID 37689310]; MYO1C (BioGRID) [PMID 37689310]; NBAS (BioGRID) [PMID 37689310]; NUDC (IntAct) [PMID 25036637]; NUP54 (BioGRID) [PMID 37689310]; OTUD4 (BioGRID) [PMID 37689310]; PAX9 (IntAct/BioGRID) [PMID 20211142]; PCCB (BioGRID) [PMID 37689310]; PCK2 (BioGRID) [PMID 37689310]; PFAS (BioGRID) [PMID 37689310]; PFDN6 (BioGRID) [PMID 37689310]; PPP4R1 (BioGRID) [PMID 37689310]; PRDM1 (BioGRID/HPRD) [PMID 9887105]; PRKD2 (BioGRID) [PMID 30652415]; PRPF19 (BioGRID) [PMID 37689310]; PYCR1 (BioGRID) [PMID 37689310]; RAB10 (BioGRID) [PMID 37689310]; RACK1 (BioGRID) [PMID 37689310]; RIN1 (BioGRID) [PMID 37689310]; RIPPLY1 (IntAct/BioGRID) [PMID 28514442, 33961781]; RIPPLY2 (IntAct/BioGRID) [PMID 28514442, 33961781]; RIPPLY3 (BioGRID) [PMID 33961781]; RPL11 (BioGRID) [PMID 37689310]; RPL13A (BioGRID) [PMID 37689310]; RPL18 (BioGRID) [PMID 37689310].
TLE2 interacts with RPL21 (BioGRID) [PMID 37689310]; RPL22 (BioGRID) [PMID 37689310]; RPL23 (BioGRID) [PMID 37689310]; RPL26 (BioGRID) [PMID 37689310]; RPL27A (BioGRID) [PMID 37689310]; RPL32 (BioGRID) [PMID 37689310]; RPS11 (BioGRID) [PMID 37689310]; RPS12 (BioGRID) [PMID 37689310]; RPS13 (BioGRID) [PMID 37689310]; RPS14 (BioGRID) [PMID 37689310]; RPS16 (BioGRID) [PMID 37689310]; RPS21 (BioGRID) [PMID 37689310]; RPS25 (BioGRID) [PMID 37689310]; RPS3 (BioGRID) [PMID 37689310]; RPS4X (BioGRID) [PMID 37689310]; RPS7 (BioGRID) [PMID 37689310]; RPS9 (BioGRID) [PMID 37689310]; RPSA (BioGRID) [PMID 37689310]; RUNX1 (HPRD) [PMID 10825294]; SEC16A (BioGRID) [PMID 37689310]; SEC61B (HPRD) [PMID 17041588]; SMG7 (BioGRID) [PMID 37689310]; STRIP1 (BioGRID) [PMID 37689310]; STRN4 (BioGRID) [PMID 37689310]; STUB1 (BioGRID) [PMID 33961781].
TLE2 interacts with STXBP4 (BioGRID) [PMID 37689310]; TCP1 (BioGRID) [PMID 33961781]; THOC7 (BioGRID) [PMID 37689310]; TJP1 (BioGRID) [PMID 37689310]; TLE1 (IntAct/BioGRID/HPRD) [PMID 9874198, 24981860, 33961781, 37689310]; TLE3 (IntAct/BioGRID) [PMID 24981860, 28514442, 33961781, 37689310]; TLE4 (IntAct/BioGRID) [PMID 24981860, 28514442, 33961781]; TLE5 (IntAct/BioGRID) [PMID 24981860, 33961781]; TLX3 (IntAct/BioGRID) [PMID 20211142]; TOP2A (BioGRID) [PMID 37689310]; TTC4 (BioGRID) [PMID 37689310]; TUFM (BioGRID) [PMID 37689310]; USP54 (BioGRID) [PMID 37689310]; UTY (BioGRID/HPRD) [PMID 9854018]; VDAC1 (BioGRID) [PMID 37689310]; VENTX (IntAct/BioGRID) [PMID 20211142]; WDCP (BioGRID) [PMID 37689310].
TLE2 is in a complex with CUL4B (CORUM) [PMID 17041588]; DDB1 (CORUM) [PMID 17041588]; TLE1 (CORUM) [PMID 9874198].